Organism: Homo sapiens
Source: Harmonizome dataset COMPARTMENTS Text-mining Protein Localization Evidence Scores
Set type: cellular component
Association: protein-cellular component associations from automated text-mining of biomedical literature
Measurement: association by text-mining

Genes (44):
- NLRX1 (NLR family member X1)
- ATN1 (atrophin 1)
- KRT15 (keratin 15)
- CHDH (choline dehydrogenase)
- PLEKHB1 (pleckstrin homology domain containing B1)
- VIT (vitrin)
- HMGA2 (high mobility group AT-hook 2)
- VPS39 (VPS39 subunit of HOPS complex)
- CYLD (CYLD lysine 63 deubiquitinase)
- SLC11A2 (solute carrier family 11 member 2)
- RAB3C (RAB3C, member RAS oncogene family)
- LRP5 (LDL receptor related protein 5)
- UGDH (UDP-glucose 6-dehydrogenase)
- VPS11 (VPS11 core subunit of CORVET and HOPS complexes)
- RACK1 (receptor for activated C kinase 1)
- DNAH8 (dynein axonemal heavy chain 8)
- MAT1A (methionine adenosyltransferase 1A)
- SLC26A2 (solute carrier family 26 member 2)
- NMS (neuromedin S)
- GLUL (glutamate-ammonia ligase)
- ENTPD1 (ectonucleoside triphosphate diphosphohydrolase 1)
- NDUFAB1 (NADH:ubiquinone oxidoreductase subunit AB1)
- CALM3 (calmodulin 3)
- CALM2 (calmodulin 2)
- CALM1 (calmodulin 1)
- CTBP2 (C-terminal binding protein 2)
- TSPO (translocator protein)
- NPC1L1 (NPC1 like intracellular cholesterol transporter 1)
- NGB (neuroglobin)
- MIP (major intrinsic protein of lens fiber)
- RTN4R (reticulon 4 receptor)
- XDH (xanthine dehydrogenase)
- HM13 (histocompatibility minor 13)
- CHKA (choline kinase alpha)
- NTSR1 (neurotensin receptor 1)
- MAP2K1 (mitogen-activated protein kinase kinase 1)
- CYGB (cytoglobin)
- NPC2 (NPC intracellular cholesterol transporter 2)
- RAB1A (RAB1A, member RAS oncogene family)
- AQP1 (aquaporin 1 (Colton blood group))
- MGAM (maltase-glucoamylase)
- VDAC1 (voltage dependent anion channel 1)
- GUSB (glucuronidase beta)
- OGDH (oxoglutarate dehydrogenase)

Gene set: symbiosome
A double-enveloped cell compartment, composed of an endosymbiont with its plasmalemma (as inner envelope) and a non-endosymbiotic outer envelope (the perisymbiontic membrane). (Gene Ontology, GO_0043659)
